# protease binding

Organism: Mus musculus
Source: Gene Ontology annotations
Aspect: molecular function
Evidence codes: IBA biological aspect of ancestor; IEA electronic annotation; IPI physical interaction; ISO sequence orthology; ISS sequence or structural similarity

Binding to a protease or a peptidase.

Genes annotated directly (27):
- Adamtsl4 (ADAMTS-like 4): enables, ISS; IEA; ISO
- Kit (Kit proto-oncogene receptor tyrosine kinase): enables, IPI with Adam8 PMID:12135759
- A2m (alpha-2-macroglobulin): enables, IBA; IEA; ISO
- Il1r1 (interleukin 1 receptor, type I): enables, IPI with Adam8 PMID:12135759
- Slc2a13 (solute carrier family 2 (facilitated glucose transporter), member 13): enables, IPI with Psen1 (occurs in hippocampal neuron) PMID:26094765; IEA; ISO
- Ryr1 (ryanodine receptor 1, skeletal muscle): enables, IPI with UniProtKB:P16259 PMID:18676612
- Aldoa (aldolase A, fructose-bisphosphate): enables, IPI with UniProtKB:P16259 PMID:18676612
- Comp (cartilage oligomeric matrix protein): enables, IPI with UniProtKB:P58397 PMID:16611630; IEA; ISO
- Mif (macrophage migration inhibitory factor (glycosylation-inhibiting factor)): enables, IPI with Cops5 PMID:21817065
- Psap (prosaposin): enables, ISO PMID:24872419
- Chl1 (cell adhesion molecule L1-like): enables, IPI with Adam8 PMID:14761956
- Mbp (myelin basic protein): enables, IPI with Adam8 PMID:12372841
- Hspg2 (perlecan (heparan sulfate proteoglycan 2)): enables, IPI with UniProtKB:P07711 PMID:22952693; IPI with UniProtKB:P07858 PMID:22952693; IPI with UniProtKB:P25774 PMID:22952693; IPI with UniProtKB:P43235 PMID:22952693
- Ddt (D-dopachrome tautomerase): enables, IPI with Cops5 PMID:21817065
- Prnp (prion protein): enables, IPI with UniProtKB:P56817 PMID:17573534
- Vwf (Von Willebrand factor): enables, ISO; ISS
- Flot2 (flotillin 2): enables, IBA; ISO
- Tnf (tumor necrosis factor): enables, IPI with Adam8 PMID:12135759; IEA; ISO
- Malt1 (MALT1 paracaspase): enables, IPI with Tnfaip3 PMID:18223652
- Cdk5r1 (cyclin dependent kinase 5, regulatory subunit 1): enables, IPI with Capn1 PMID:19118186
- Cradd (CASP2 and RIPK1 domain containing adaptor with death domain): enables, IEA; IBA; ISO
- Casp8ap2 (caspase 8 associated protein 2): enables, IPI with UniProtKB:Q14790 PMID:17245429
- Sh3pxd2a (SH3 and PX domains 2A): enables, IPI with Adam19 PMID:12615925
- Apc (APC, WNT signaling pathway regulator): enables, IPI with Otud7b PMID:18281465
- Flot1 (flotillin 1): enables, IBA; ISO; IEA
- Nfrkb (nuclear factor related to kappa B binding protein): enables, IBA; IEA; ISO
- Dpp4 (dipeptidylpeptidase 4): enables, ISS; IEA; ISO

Genes annotated directly: enables, IEA; ISO (43):
Sri, Serpinb13, Ecm1, Itgb3, Bank1, Elane, Tnfaip3, Furin, Rffl, Itgav, Fam20c, Dvl3, Fcer2a, Col1a1, Bcl10, Derl1, Ldlr, F2rl1, Trp53, Serpinf2, Col1a2, Ccbe1, Anxa2, Serpinc1, Serpina5,
Gsk3b, Twnk, Col3a1, Atp9a, Cst7, Bdkrb2, Tysnd1, Ntrk2, F2rl3, Sell, Adamts4, Brca2, Pink1, Fap, Itga3, Lonp2, Trip4, Bcl2

Genes annotated directly: enables, ISO; IEA (15):
- Atp5f1a (ATP synthase F1 subunit alpha)
- Casp3 (caspase 3)
- Cflar (CASP8 and FADD-like apoptosis regulator)
- Cst3 (cystatin C)
- Cstb (cystatin B)
- F3 (coagulation factor III, tissue factor)
- Fadd (Fas associated via death domain)
- Fn1 (fibronectin 1)
- Itgb1 (integrin beta 1 (fibronectin receptor beta))
- Lcn2 (lipocalin 2)
- Mbl2 (mannose-binding lectin (protein C) 2)
- Panx1 (pannexin 1)
- Pycard (PYD and CARD domain containing)
- Slc6a3 (solute carrier family 6 (neurotransmitter transporter, dopamine), member 3)
- Timp1 (tissue inhibitor of metalloproteinase 1)

Genes annotated directly: enables, ISO (70):
- Serpinb9d (serine (or cysteine) peptidase inhibitor, clade B, member 9d)
- Serpina1d (serine (or cysteine) peptidase inhibitor, clade A, member 1D)
- Stim1 (stromal interaction molecule 1)
- Tnfrsf1a (tumor necrosis factor receptor superfamily, member 1a)
- Serpinb3c (serine (or cysteine) peptidase inhibitor, clade B, member 3C)
- Serpinb9b (serine (or cysteine) peptidase inhibitor, clade B, member 9b)
- Serpinb3b (serine (or cysteine) peptidase inhibitor, clade B (ovalbumin), member 3B)
- Serpina1b (serine (or cysteine) preptidase inhibitor, clade A, member 1B)
- Csta1 (cystatin A1)
- Lypd11 (Ly6/PLAUR domain containing 11)
- Nos1ap (nitric oxide synthase 1 (neuronal) adaptor protein)
- Serpinb3a (serine (or cysteine) peptidase inhibitor, clade B (ovalbumin), member 3A)
- Xiap (X-linked inhibitor of apoptosis)
- Serpina1e (serine (or cysteine) peptidase inhibitor, clade A, member 1E)
- Stfa2l1 (stefin A2 like 1)
- Serpinb3d (serine (or cysteine) peptidase inhibitor, clade B (ovalbumin), member 3D)
- Serpinb6a (serine (or cysteine) peptidase inhibitor, clade B, member 6a)
- Xbp1 (X-box binding protein 1)
- Cast (calpastatin)
- Cstdc6 (cystatin domain containing 6)
- Semg1 (semenogelin 1)
- Serpinb6c (serine (or cysteine) peptidase inhibitor, clade B, member 6c)
- Casp12 (caspase 12)
- Serpinb9 (serine (or cysteine) peptidase inhibitor, clade B, member 9)
- Insl3 (insulin-like 3)
- Csta2 (cystatin A family member 2)
- Tnfrsf10b (tumor necrosis factor receptor superfamily, member 10b)
- Cntnap2 (contactin associated protein-like 2)
- Serpine1 (serine (or cysteine) peptidase inhibitor, clade E, member 1)
- Hspa1a (heat shock protein family A (Hsp70) member 1A)
- Tnfrsf8 (tumor necrosis factor receptor superfamily, member 8)
- Mbl1 (mannose-binding lectin (protein A) 1)
- Ins1 (insulin I)
- Akp3 (alkaline phosphatase 3, intestine, not Mn requiring)
- Serpinb9f (serine (or cysteine) peptidase inhibitor, clade B, member 9f)
- Hspa1b (heat shock protein family A (Hsp70) member 1B)
- Serpinb6b (serine (or cysteine) peptidase inhibitor, clade B, member 6b)
- Cd177 (CD177 antigen)
- Serpinb6e (serine (or cysteine) peptidase inhibitor, clade B, member 6e)
- Serpinb6d (serine (or cysteine) peptidase inhibitor, clade B, member 6d)
- Bin1 (bridging integrator 1)
- Serpinb9h (serine (or cysteine) peptidase inhibitor, clade B, member 9h)
- Serpinb9g (serine (or cysteine) peptidase inhibitor, clade B, member 9g)
- Ttn (titin)
- Polg (polymerase (DNA directed), gamma)
- Lypd10 (Ly6/PLAUR domain containing 10)
- Csta3 (cystatin A family member 3)
- Adrm1 (adhesion regulating molecule 1 26S proteasome ubiquitin receptor)
- Lrp1 (low density lipoprotein receptor-related protein 1)
- Serpinb9e (serine (or cysteine) peptidase inhibitor, clade B, member 9e)
- Serpinb9c (serine (or cysteine) peptidase inhibitor, clade B, member 9c)
- Cstdc4 (cystatin domain containing 4)
- Stfa3 (stefin A3)
- Plg (plasminogen)
- Stfa1 (stefin A1)
- Thbs1 (thrombospondin 1)
- Timp2 (tissue inhibitor of metalloproteinase 2)
- Rnf139 (ring finger protein 139)
- Adrm1b (adhesion regulating molecule 1B)
- Alppl2 (alkaline phosphatase, placental-like 2)
- Serpina1a (serine (or cysteine) peptidase inhibitor, clade A, member 1A)
- Ndufs7 (NADH:ubiquinone oxidoreductase core subunit S7)
- Serpina1c (serine (or cysteine) peptidase inhibitor, clade A, member 1C)
- Fas (Fas cell surface death receptor)
- Stfa2 (stefin A2)
- Cstdc5 (cystatin domain containing 5)
- Os9 (amplified in osteosarcoma)
- Ins2 (insulin II)
- Rock2 (Rho-associated coiled-coil containing protein kinase 2)
- Alpi (alkaline phosphatase, intestinal)

Genes annotated directly: enables, IBA (4):
- Mug1 (murinoglobulin 1)
- Mug2 (murinoglobulin 2)
- Mug5 (murinoglobulin 5)
- Pzp2 (PZP alpha-2-macroglobulin like 2)

Further genes annotated to more specific terms (33):
- Amfr (autocrine motility factor receptor)
- Bag6 (BCL2-associated athanogene 6)
- Bcl2l10 (Bcl2-like 10)
- Bfar (bifunctional apoptosis regulator)
- Chmp3 (charged multivesicular body protein 3)
- Cltc (clathrin heavy chain)
- Ctsg (cathepsin G)
- Hdac3 (histone deacetylase 3)
- Lcor (ligand dependent nuclear receptor corepressor)
- Magea14 (MAGE family member A14)
- Magea2 (MAGE family member A2)
- Magea4 (MAGE family member A4)
- Magea5 (MAGE family member A5)
- Magea6 (MAGE family member A6)
- Magea9 (MAGE family member A9)
- Marchf6 (membrane associated ring-CH-type finger 6)
- Nherf4 (NHERF family PDZ scaffold protein 4)
- Nlrc4 (NLR family, CARD domain containing 4)
- Nlrp2 (NLR family, pyrin domain containing 2)
- Nol3 (nucleolar protein 3 (apoptosis repressor with CARD domain))
- Park7 (Parkinson disease (autosomal recessive, early onset) 7)
- Prkn (parkin RBR E3 ubiquitin protein ligase)
- Pten (phosphatase and tensin homolog)
- Rad23a (RAD23 homolog A, nucleotide excision repair protein)
- Riok3 (RIO kinase 3)
- Ripk2 (receptor (TNFRSF)-interacting serine-threonine kinase 2)
- Sart3 (squamous cell carcinoma antigen recognized by T cells 3)
- Selenos (selenoprotein S)
- Spata2 (spermatogenesis associated 2)
- Sumo1 (small ubiquitin-like modifier 1)
- Syvn1 (synovial apoptosis inhibitor 1, synoviolin)
- Tifab (TRAF-interacting protein with forkhead-associated domain, family member B)
- Vcp (valosin containing protein)

Identifier: GO:0002020
Parent terms: is a enzyme binding
Child terms with annotated genes: caspase binding (15); ubiquitin-specific protease binding (20)
